# intestinal epithelium

Organism: Homo sapiens
Source: Harmonizome dataset TISSUES Curated Tissue Protein Expression Evidence Scores
Set type: tissue
Association: protein-tissue associations by integrating evidence from manual literature curation
Measurement: association by literature curation

The endodermally-derived epithelium of the intestine varies considerably, but the absorptive epithelium of small intestine is usually implied. (BRENDA Tissue and Enzyme Source Ontology, BTO_0000781)

Genes (13):
MAP3K9, FCGBP, CDC40, NOX1, SIAH1, ANPEP, TRAPPC11, NFIB, MYLK, CLDN2, SLC23A1, MAP3K10, TPM2
